Organism: Xenopus laevis
Source: Gene Ontology annotations
Aspect: molecular function
Evidence codes: IEA electronic annotation

Genes annotated directly (1):
- ldhd.L: enables, IEA

Further genes annotated to more specific terms (4):
ldha.L, ldha.S, ldhb.L, ldhb.S

GO term: lactate dehydrogenase activity
Catalysis of the reaction: lactate + NAD+ = H+ + NADH + pyruvate.
Identifier: GO:0004457
Parent terms: is a oxidoreductase activity, acting on CH-OH group of donors
Child terms with annotated genes: D-lactate dehydrogenase activity (1); L-lactate dehydrogenase activity (4)
